GO term: granulocyte chemotaxis
Species: Macaca mulatta
Database: Gene Ontology annotations
Description: The movement of a granulocyte in response to an external stimulus.
Identifier: GO:0071621
Parent terms: is a leukocyte chemotaxis; is a granulocyte migration
Child terms with annotated genes: neutrophil chemotaxis (33); eosinophil chemotaxis (19)
Aspect: biological process
Evidence codes: IEA electronic annotation; ISS sequence or structural similarity

Genes annotated directly (4):
- CCL3 (chemokine (C-C motif) ligand 3): involved in, ISS
- ANXA1 (annexin A1): involved in, IEA
- ADGRE2 (adhesion G protein-coupled receptor E2): involved in, IEA; ISS
- IL17RC (interleukin 17 receptor C): involved in, IEA

Further genes annotated to more specific terms (49):
- CXCL10 (C-X-C motif chemokine ligand 10)
- CCL21 (C-C motif chemokine ligand 21)
- CCL19 (C-C motif chemokine ligand 19)
- PIK3CA (phosphatidylinositol-4,5-bisphosphate 3-kinase catalytic subunit alpha)
- PF4 (platelet factor 4)
- CXCL9 (C-X-C motif chemokine ligand 9)
- PPIB (peptidylprolyl isomerase B)
- CCL26 (C-C motif chemokine ligand 26)
- PF4V1 (platelet factor 4 variant 1)
- SYK (spleen associated tyrosine kinase)
- S100A8 (S100 calcium binding protein A8)
- CCL7 (C-C motif chemokine ligand 7)
- EDN2 (endothelin 2)
- CCL28 (C-C motif chemokine ligand 28)
- CXCL6 (C-X-C motif chemokine ligand 6)
- DPEP1 (dipeptidase 1)
- LOC100430627 (C-C motif chemokine 4)
- PPBP (pro-platelet basic protein)
- TREM1 (triggering receptor expressed on myeloid cells 1)
- CCL25 (C-C motif chemokine ligand 25)
- CXCL17 (C-X-C motif chemokine ligand 17)
- CCL5 (C-C motif chemokine ligand 5)
- LGALS3 (galectin 3)
- CCL2 (C-C motif chemokine ligand 2)
- S100A9 (S100 calcium binding protein A9)
- CX3CL1 (C-X3-C motif chemokine ligand 1)
- CXCL13 (C-X-C motif chemokine ligand 13)
- EDN3 (endothelin 3)
- SCG2 (secretogranin II)
- CXCR2 (C-X-C motif chemokine receptor 2)
- PPIA (peptidylprolyl isomerase A)
- ITGB2 (integrin subunit beta 2)
- JAML (junction adhesion molecule like)
- CXADR (CXADR Ig-like cell adhesion molecule)
- CXCR1 (C-X-C motif chemokine receptor 1)
- GPR35 (G protein-coupled receptor 35)
- CCL8 (C-C motif chemokine ligand 8)
- CXCL8 (C-X-C motif chemokine ligand 8)
- LOC701946 (C-X-C motif chemokine 5)
- CCL22 (C-C motif chemokine ligand 22)
- CCL4L1 (chemokine (C-C motif) ligand 4-like 1)
- CCL13 (C-C motif chemokine ligand 13)
- PIKFYVE (phosphoinositide kinase, FYVE-type zinc finger containing)
- CCL27 (C-C motif chemokine ligand 27)
- CCL16 (C-C motif chemokine ligand 16)
- CCL1 (C-C motif chemokine ligand 1)
- GBF1 (golgi brefeldin A resistant guanine nucleotide exchange factor 1)
- CCL11 (C-C motif chemokine ligand 11)
- CD300H (CD300H molecule)
